Transcription factor: ZNF774 (zinc finger protein 774)
Species: Homo sapiens
Database: ChEA3 tissue library, liver
Content: genes co-expressed with the factor in samples of this tissue

Co-expressed genes (300):
SYNPO2L, AC156455.2, LRRC74B, CFAP92, RP5-1063M23.3, ZNF891, CTC-344H19.6, RP11-58E21.1, CHST6, RP11-551L14.4, RP11-504P24.3, TSPAN10, ATCAY, ZNF383, FAM86FP, GEMIN6, HLA-L, KIAA2012, STON1-GTF2A1L, RP11-153M7.3, SCG3, LASP1NB, AC007040.11, NANOG, MYH7,
OR7E94P, EFCAB11, CA6, RP11-586D19.1, C2orf92, LRCH3, RP11-252A24.2, CUBNP3, RP3-449O17.1, ZNF785, SCAI, ZNF793, UBE2Q2P1, FER1L5, XKR5, ZNF766, CTD-2026D20.3, SVOP, CROCCP3, CLEC3A, WTIP, ZNF969P, XKR4, RAD9B, BMS1P17,
TMPRSS11BNL, GLB1L3, TAOK1, RP11-849H4.2, ZNF519, CTD-2554C21.2, RP11-646I6.3, OPRD1, AGAP7P, HDX, FAM227A, FAM74A4, RPS7P1, DISP2, WDR93, RSU1P2, GPR37L1, RPS6KA5, RP11-1305N21.3, CH17-472G23.2, CCDC200, ESR2, AC092651.1, RP11-307A17.2, RP11-308D16.2,
R3HDML, HMGN2P46, LRRC37A5P, ARL17B, OLA1P3, SIGLEC8, FBXO24, AC025335.1, RP11-182J1.14, TBC1D26, SLC71A3P, INSL6, DNAL1, RP11-381O7.3, ZNF19, RP4-635A23.4, GTF2IP7, EFCAB3, CC2D2B, POLR1HASP, SRGAP3, RP11-83J16.3, ZNF382, CA5B, RP11-226E21.4,
CTD-2012J19.1, RP11-275F13.3, HHATL, RP11-10O17.1, SCIN, RP11-687F6.4, ANKRD20A5P, RP11-353N4.5, ANKRD20A3P, NPM1P30, RP11-1023L17.1, MDS2, ZC3H6, SETMAR, CTD-2311M21.2, SEPTIN7P2, ACOT11, BMS1P1, METTL6, UHRF2P1, GUSBP2, ZC3H12B, LINC00680, COL19A1, SAG,
RP11-507M3.1, RP11-497H16.7, CHRNB2, SLC26A8, BCAS4, ZSCAN5A, TLCD3B, IQANK1, SLC9A4, RNF175, GUSBP1, ADIPOQ, RP11-52B19.10, RP1-283E3.4, SUGT1P2, MGAT4C, RP11-726G1.1, CYP4F8, RP13-638C3.6, CCDC180, RP11-153I24.5, PPP5D1P, SPECC1L-ADORA2A, LRP2BP, VMA12,
IZUMO2, RP11-6B6.3, CCDC32, RPL7L1P1, RPL9P30, FAM184B, TPTEP1, RPL3L, SENP8, SCAND2P, ZC3H11D, DNAAF4, CSPG4P12, NMNAT1, RPL23AP87, PTCHD1, PARGP1, KIF27, RP4-633I8.3, CDH8, IFT22, CARD14, CCDC30, TIMM23B, RP11-361M10.3,
ZBTB8B, LDHAL6CP, CCDC148, C2orf81, AC073065.3, ZNF490, RP11-848G14.2, UBE2Q2P2, NPFFR1, SPDYE1, RP3-454G6.2, MAGI2, NPAP1, FDPSP3, RP11-680E19.1, CHRNB4, XX-CR54.1, AC129778.2, USP49, ADAMTS7P4, PRR34, FAM153B, DNM1P51, PUS7L, OAZ3,
TMEM236, SMIM8, RBBP4P1, DCP1A, LINC01347, RP11-96A1.4, ANKRD18A, ZNF345, VDAC1P8, IFT38, AC093642.5, KCNJ6, LRRC74BNL, CTC-250P20.2, PKD1L2, PRR13P2, CD99P1, SCIMP, MCF2L2, CNPY1, ZNF718, SLC5A10, PDZD2, TMEM231, NBPF1,
SLC35E3, USP3, MTHFD1P1, PCDHGA1, ZNF101, RP11-617J18.1, AC008132.13, LDHAL6B, RP11-96L14.7, HELB, HTRA4, SLC14A2, DLEU1, BMS1P2, SEPTIN7P6, CDC50CP, NBPF5P, ZNF286B, RPH3A, HNRNPA1P5, DPPA2P4, CASP8AP2, TMEM191C, FAM186A, RGS9,
CSNK1G1, PPP1R2B, TMC3, RP11-466F5.6, GBP6, RPL23AP53, DEFT1P2, NBPF3, KIF6, FAM90A12, MB, GHRL, CPO, CHRNA5, C3orf86P, CDKL3, SPDYE15, CYB5R5, PYY2, DYNAP, RP11-169L17.3, LINC02898, CAMKMT, RP11-435F17.3, SLC24A4,
ALG10B, Z97634.3, HTN1, CCDC122, ZNF555, SEPTIN14P19, LINC00674, ALOX12P2, SHISAL2A, RP11-9J18.1, FAM91A3P, NOS1, TEN1, PPP2R2B, SLC25A24P1, AL023806.1, IQCH, ZYG11A, SLC25A51, CTB-167G5.6, NKAPP1, TSSK1B, CR848007.2, CCT6B, ARMH4
